Organism: Xenopus tropicalis
Source: Gene Ontology annotations
Aspect: biological process
Evidence codes: ISS sequence or structural similarity

Genes annotated directly (1):
- mkrn2 (makorin ring finger protein 2): acts upstream of or within, ISS

Further genes annotated to more specific terms (25):
cdx1 cdx2 cdx4 cer1 dvl2 fzd7 lefty1 lrrfip2 mesp2 mespa mespb pld6 prickle1 pum1 ripply3 rlim rspo2 setdb2 tdrd1 tdrd5 tdrd6 tdrd7 tdrkh trim36 zic3

GO term: axis specification
The establishment, maintenance and elaboration of a pattern along a line or around a point.
Identifier: GO:0009798
Parent terms: is a pattern specification process
Child terms with annotated genes: embryonic axis specification (12); oocyte axis specification (7); anterior/posterior axis specification (18); dorsal/ventral axis specification (5); left/right axis specification (1)
